Organism: Homo sapiens
Source: Enrichr library Rummagene signatures
Set type: gene sets mined from supplementary tables of open-access papers
Resource: https://rummagene.com/

Labelled down (19):
LYSET, TCP10L, TCTA, TMOD4, TNFRSF9, TRAF1, UGT2B10, UGT2B11, UGT2B15, UGT2B17, UGT2B28, UGT2B4, UGT2B7, UNG, WDR38, WNT9A, XAF1, ZC3H12B, ZMAT3

Set: PMC7229173-41467 2020 16199 MOESM4 ESM.xlsx-DOWN-Unnamed 6
Study: PMC7229173
